Gene class: Voltage-gated ion channels
Species: Homo sapiens
Database: Human Protein Atlas

Genes (132):
- CACNA1A (calcium voltage-gated channel subunit alpha1 A)
- CACNA1B (calcium voltage-gated channel subunit alpha1 B)
- CACNA1C (calcium voltage-gated channel subunit alpha1 C)
- CACNA1D (calcium voltage-gated channel subunit alpha1 D)
- CACNA1E (calcium voltage-gated channel subunit alpha1 E)
- CACNA1F (calcium voltage-gated channel subunit alpha1 F)
- CACNA1G (calcium voltage-gated channel subunit alpha1 G)
- CACNA1H (calcium voltage-gated channel subunit alpha1 H)
- CACNA1I (calcium voltage-gated channel subunit alpha1 I)
- CACNA1S (calcium voltage-gated channel subunit alpha1 S)
- CATSPER2 (cation channel sperm associated 2)
- CATSPER4 (cation channel sperm associated 4)
- CNGA1 (cyclic nucleotide gated channel subunit alpha 1)
- CNGA2 (cyclic nucleotide gated channel subunit alpha 2)
- CNGA3 (cyclic nucleotide gated channel subunit alpha 3)
- CNGA4 (cyclic nucleotide gated channel subunit alpha 4)
- CNGB3 (cyclic nucleotide gated channel subunit beta 3)
- HCN1 (hyperpolarization activated cyclic nucleotide gated potassium channel 1)
- HCN2 (hyperpolarization activated cyclic nucleotide gated potassium and sodium channel 2)
- HCN3 (hyperpolarization activated cyclic nucleotide gated potassium channel 3)
- HCN4 (hyperpolarization activated cyclic nucleotide gated potassium channel 4)
- KCNA1 (potassium voltage-gated channel subfamily A member 1)
- KCNA10 (potassium voltage-gated channel subfamily A member 10)
- KCNA2 (potassium voltage-gated channel subfamily A member 2)
- KCNA3 (potassium voltage-gated channel subfamily A member 3)
- KCNA4 (potassium voltage-gated channel subfamily A member 4)
- KCNA5 (potassium voltage-gated channel subfamily A member 5)
- KCNA6 (potassium voltage-gated channel subfamily A member 6)
- KCNA7 (potassium voltage-gated channel subfamily A member 7)
- KCNB1 (potassium voltage-gated channel subfamily B member 1)
- KCNB2 (potassium voltage-gated channel subfamily B member 2)
- KCNC1 (potassium voltage-gated channel subfamily C member 1)
- KCNC2 (potassium voltage-gated channel subfamily C member 2)
- KCNC3 (potassium voltage-gated channel subfamily C member 3)
- KCNC4 (potassium voltage-gated channel subfamily C member 4)
- KCND1 (potassium voltage-gated channel subfamily D member 1)
- KCND2 (potassium voltage-gated channel subfamily D member 2)
- KCND3 (potassium voltage-gated channel subfamily D member 3)
- KCNF1 (potassium voltage-gated channel modifier subfamily F member 1)
- KCNG1 (potassium voltage-gated channel modifier subfamily G member 1)
- KCNG2 (potassium voltage-gated channel modifier subfamily G member 2)
- KCNG3 (potassium voltage-gated channel modifier subfamily G member 3)
- KCNG4 (potassium voltage-gated channel modifier subfamily G member 4)
- KCNH1 (potassium voltage-gated channel subfamily H member 1)
- KCNH2 (potassium voltage-gated channel subfamily H member 2)
- KCNH3 (potassium voltage-gated channel subfamily H member 3)
- KCNH4 (potassium voltage-gated channel subfamily H member 4)
- KCNH5 (potassium voltage-gated channel subfamily H member 5)
- KCNH6 (potassium voltage-gated channel subfamily H member 6)
- KCNH7 (potassium voltage-gated channel subfamily H member 7)
- KCNH8 (potassium voltage-gated channel subfamily H member 8)
- KCNJ1 (potassium inwardly rectifying channel subfamily J member 1)
- KCNJ10 (potassium inwardly rectifying channel subfamily J member 10)
- KCNJ11 (potassium inwardly rectifying channel subfamily J member 11)
- KCNJ12 (potassium inwardly rectifying channel subfamily J member 12)
- KCNJ13 (potassium inwardly rectifying channel subfamily J member 13)
- KCNJ14 (potassium inwardly rectifying channel subfamily J member 14)
- KCNJ15 (potassium inwardly rectifying channel subfamily J member 15)
- KCNJ16 (potassium inwardly rectifying channel subfamily J member 16)
- KCNJ2 (potassium inwardly rectifying channel subfamily J member 2)
- KCNJ3 (potassium inwardly rectifying channel subfamily J member 3)
- KCNJ4 (potassium inwardly rectifying channel subfamily J member 4)
- KCNJ5 (potassium inwardly rectifying channel subfamily J member 5)
- KCNJ6 (potassium inwardly rectifying channel subfamily J member 6)
- KCNJ8 (potassium inwardly rectifying channel subfamily J member 8)
- KCNJ9 (potassium inwardly rectifying channel subfamily J member 9)
- KCNK1 (potassium two pore domain channel subfamily K member 1)
- KCNK12 (potassium two pore domain channel subfamily K member 12)
- KCNK13 (potassium two pore domain channel subfamily K member 13)
- KCNK15 (potassium two pore domain channel subfamily K member 15)
- KCNK16 (potassium two pore domain channel subfamily K member 16)
- KCNK17 (potassium two pore domain channel subfamily K member 17)
- KCNK18 (potassium two pore domain channel subfamily K member 18)
- KCNK2 (potassium two pore domain channel subfamily K member 2)
- KCNK3 (potassium two pore domain channel subfamily K member 3)
- KCNK4 (potassium two pore domain channel subfamily K member 4)
- KCNK5 (potassium two pore domain channel subfamily K member 5)
- KCNK6 (potassium two pore domain channel subfamily K member 6)
- KCNK7 (potassium two pore domain channel subfamily K member 7)
- KCNK9 (potassium two pore domain channel subfamily K member 9)
- KCNMA1 (potassium calcium-activated channel subfamily M alpha 1)
- KCNN1 (potassium calcium-activated channel subfamily N member 1)
- KCNN2 (potassium calcium-activated channel subfamily N member 2)
- KCNN3 (potassium calcium-activated channel subfamily N member 3)
- KCNN4 (potassium calcium-activated channel subfamily N member 4)
- KCNQ1 (potassium voltage-gated channel subfamily Q member 1)
- KCNQ2 (potassium voltage-gated channel subfamily Q member 2)
- KCNQ3 (potassium voltage-gated channel subfamily Q member 3)
- KCNQ4 (potassium voltage-gated channel subfamily Q member 4)
- KCNQ5 (potassium voltage-gated channel subfamily Q member 5)
- KCNS1 (potassium voltage-gated channel modifier subfamily S member 1)
- KCNS2 (potassium voltage-gated channel modifier subfamily S member 2)
- KCNS3 (potassium voltage-gated channel modifier subfamily S member 3)
- KCNT1 (potassium sodium-activated channel subfamily T member 1)
- KCNT2 (potassium sodium-activated channel subfamily T member 2)
- KCNV1 (potassium voltage-gated channel modifier subfamily V member 1)
- KCNV2 (potassium voltage-gated channel modifier subfamily V member 2)
- MCOLN1 (mucolipin TRP cation channel 1)
- MCOLN2 (mucolipin TRP cation channel 2)
- MCOLN3 (mucolipin TRP cation channel 3)
- PKD2 (polycystin 2, transient receptor potential cation channel)
- PKD2L1 (polycystin 2 like 1, transient receptor potential cation channel)
- PKD2L2 (polycystin 2 like 2, transient receptor potential cation channel)
- SCN10A (sodium voltage-gated channel alpha subunit 10)
- SCN11A (sodium voltage-gated channel alpha subunit 11)
- SCN1A (sodium voltage-gated channel alpha subunit 1)
- SCN2A (sodium voltage-gated channel alpha subunit 2)
- SCN3A (sodium voltage-gated channel alpha subunit 3)
- SCN4A (sodium voltage-gated channel alpha subunit 4)
- SCN5A (sodium voltage-gated channel alpha subunit 5)
- SCN8A (sodium voltage-gated channel alpha subunit 8)
- SCN9A (sodium voltage-gated channel alpha subunit 9)
- TPCN1 (two pore segment channel 1)
- TPCN2 (two pore segment channel 2)
- TRPA1 (transient receptor potential cation channel subfamily A member 1)
- TRPC1 (transient receptor potential cation channel subfamily C member 1)
- TRPC3 (transient receptor potential cation channel subfamily C member 3)
- TRPC4 (transient receptor potential cation channel subfamily C member 4)
- TRPC5 (transient receptor potential cation channel subfamily C member 5)
- TRPC6 (transient receptor potential cation channel subfamily C member 6)
- TRPC7 (transient receptor potential cation channel subfamily C member 7)
- TRPM1 (transient receptor potential cation channel subfamily M member 1)
- TRPM3 (transient receptor potential cation channel subfamily M member 3)
- TRPM4 (transient receptor potential cation channel subfamily M member 4)
- TRPM5 (transient receptor potential cation channel subfamily M member 5)
- TRPM6 (transient receptor potential cation channel subfamily M member 6)
- TRPM7 (transient receptor potential cation channel subfamily M member 7)
- TRPM8 (transient receptor potential cation channel subfamily M member 8)
- TRPV1 (transient receptor potential cation channel subfamily V member 1)
- TRPV4 (transient receptor potential cation channel subfamily V member 4)
- TRPV5 (transient receptor potential cation channel subfamily V member 5)
- TRPV6 (transient receptor potential cation channel subfamily V member 6)
